# congenital myopathy 19

Organism: Mus musculus
Source: Alliance of Genome Resources disease annotations
Evidence codes: IEA electronic annotation

A congenital myopathy that is characterized by infantile-onset of progressive muscle weakness and atrophy associated with scoliosis, variably impaired walking, and dysmorphic facial features and that has material basis in homozygous mutation in the PAX7 gene on chromosome 1p36.

Associated genes (1):
- Pax7 (paired box 7): implicated via orthology, IEA based on PAX7 (Hsa)

Identifier: DOID:0081351
Synonyms: CMYO19; CMYP19; MYOSCO; Progressive Congenital Myopathy with Scoliosis
Parent terms: is a autosomal recessive disease; is a scoliosis; is a congenital myopathy
